Organism: Homo sapiens
Source: MSigDB 2026.2.Hs, GO molecular function

Members (59):
- ABCA1 (ATP binding cassette subfamily A member 1)
- ABCA12 (ATP binding cassette subfamily A member 12)
- ABCA2 (ATP binding cassette subfamily A member 2)
- ABCA3 (ATP binding cassette subfamily A member 3)
- ABCA4 (ATP binding cassette subfamily A member 4)
- ABCA7 (ATP binding cassette subfamily A member 7)
- ABCB1 (ATP binding cassette subfamily B member 1)
- ABCB4 (ATP binding cassette subfamily B member 4)
- ABCG1 (ATP binding cassette subfamily G member 1)
- ANO3 (anoctamin 3)
- ANO4 (anoctamin 4)
- ANO6 (anoctamin 6)
- ANO7 (anoctamin 7)
- ANO9 (anoctamin 9)
- ATG9A (autophagy related 9A)
- ATG9B (autophagy related 9B)
- ATP10A (ATPase phospholipid transporting 10A (putative))
- ATP10B (ATPase phospholipid transporting 10B (putative))
- ATP10D (ATPase phospholipid transporting 10D (putative))
- ATP11A (ATPase phospholipid transporting 11A)
- ATP11B (ATPase phospholipid transporting 11B (putative))
- ATP11C (ATPase phospholipid transporting 11C (ATP11C blood group))
- ATP8A1 (ATPase phospholipid transporting 8A1)
- ATP8A2 (ATPase phospholipid transporting 8A2)
- ATP8B1 (ATPase phospholipid transporting 8B1)
- ATP8B2 (ATPase phospholipid transporting 8B2)
- ATP8B3 (ATPase phospholipid transporting 8B3)
- ATP8B4 (ATPase phospholipid transporting 8B4 (putative))
- ATP9A (ATPase phospholipid transporting 9A)
- ATP9B (ATPase phospholipid transporting 9B)
- CDC50A (cell division cycle 50 P4-ATPase accessory subunit A)
- CDC50B (cell division cycle 50 P4-ATPase accessory subunit B)
- CLPTM1L (CLPTM1 like)
- MFSD2A (MFSD2 lysolipid transporter A, lysophospholipid)
- MFSD2B (MFSD2 lysolipid transporter B, sphingolipid)
- PCTP (phosphatidylcholine transfer protein)
- PITPNA (phosphatidylinositol transfer protein alpha)
- PITPNB (phosphatidylinositol transfer protein beta)
- PITPNM1 (phosphatidylinositol transfer protein membrane associated 1)
- PITPNM2 (phosphatidylinositol transfer protein membrane associated 2)
- PLSCR1 (phospholipid scramblase 1)
- PLSCR2 (phospholipid scramblase 2)
- PLSCR3 (phospholipid scramblase 3)
- PLSCR4 (phospholipid scramblase 4)
- PLSCR5 (phospholipid scramblase family member 5)
- PTCH1 (patched 1)
- PTCH2 (patched 2)
- RFT1 (RFT1 glycolipid translocator homolog)
- SERINC2 (serine incorporator 2)
- SERINC3 (serine incorporator 3)
- SERINC5 (serine incorporator 5)
- SPNS2 (SPNS lysolipid transporter 2, sphingosine-1-phosphate)
- TMEM41B (transmembrane protein 41B)
- TMEM63B (transmembrane protein 63B)
- VDAC2 (voltage dependent anion channel 2)
- VMP1 (vacuole membrane protein 1)
- XKR4 (XK related 4)
- XKR8 (XK related 8)
- XKR9 (XK related 9)

Gene list: GOMF_INTRAMEMBRANE_LIPID_CARRIER_ACTIVITY
intramembrane lipid carrier activity
Exact source: GO:0140303
